Organism: Dictyostelium discoideum
Source: Gene Ontology annotations
Aspect: biological process
Further genes annotated only to more specific terms: 5294
Evidence codes: ND no data

Genes annotated directly: involved in, ND (1945):
abhd, abkB, abkC, abnA, abnB, abnC, act31, act32, act33, adcD, adcE, adcF, adkB, agnF, ai4, aifB, aifC, aifD, alkB, alrB, alrD, amfr, anapc4, anapc6, anapc7,
ankrd39, aqr, armc8, arpE, arpF, arpG, ascc3, aspS2, atxn10, atxn2, auh, bloc1s1, bud13, bud31, bzpG, cbpD1, cbpD2, cbpF, cbpG, cbpH, cbpI, cbpJ, cbpK, cbpL, cbpM,
ccbl, ccdc25, ccdc94, cct7, cdc5l, cenA, cfaA, cfaB, clasp, clp1, cmbB, cmbl, cmr, cnrB, cnrC, cnrG, cnrI, cnrJ, cnrK, cnrM, cnrO, cofD-1, cofD-2, cofE, cofF,
cog1, cog4, cog5, cog6, cog7, colA, colB, colC, colD, comC, commd3, coq10-1, coq10-2, cpsf1, crlB, crlC, crtp2, crtp3, cstf2, ctdspl2, ctnnbl1, ctns, cupH, cupI, cupJ,
CYP508A1-1, CYP508A1-2, CYP508A2-1, CYP508A2-2, CYP508A4, CYP508C1, CYP508D1, CYP513A3, CYP513B1, CYP513D1, CYP513E1, CYP513F1, CYP514A1, CYP514A2, CYP514A4, CYP515A1, CYP515B1, CYP516A1, CYP516B1, CYP517A1, CYP517A2, CYP517A4, CYP518A1, CYP518B1, CYP519A1,
CYP519B1, CYP519C1, CYP519D1, CYP519E1, CYP520A1, CYP520B1, CYP521A1, CYP522A1, CYP525A1, CYP554A1, CYP555A1, CYP556A1, dcd1A, DD3-3, DDB_G0267332, DDB_G0267434, DDB_G0267458, DDB_G0267500, DDB_G0267508, DDB_G0267680, DDB_G0267684, DDB_G0267692, DDB_G0267728, DDB_G0267734, DDB_G0267742,
DDB_G0267752, DDB_G0267758, DDB_G0267768, DDB_G0267786, DDB_G0267838, DDB_G0267848, DDB_G0267856, DDB_G0267862, DDB_G0267866, DDB_G0267872, DDB_G0267898, DDB_G0267906, DDB_G0267930, DDB_G0267936, DDB_G0267958, DDB_G0267964, DDB_G0268010, DDB_G0268016, DDB_G0268028, DDB_G0268048, DDB_G0268064, DDB_G0268110, DDB_G0268112, DDB_G0268138, DDB_G0268158,
DDB_G0268170, DDB_G0268172, DDB_G0268174, DDB_G0268192, DDB_G0268212, DDB_G0268224, DDB_G0268232, DDB_G0268246, DDB_G0268264, DDB_G0268316, DDB_G0268322, DDB_G0268328, DDB_G0268360, DDB_G0268398, DDB_G0268400, DDB_G0268444, DDB_G0268456, DDB_G0268458, DDB_G0268462, DDB_G0268478, DDB_G0268500, DDB_G0268506, DDB_G0268564, DDB_G0268590, DDB_G0268600,
DDB_G0268624, DDB_G0268626, DDB_G0268640, DDB_G0268712, DDB_G0268746, DDB_G0268748, DDB_G0268754, DDB_G0268828, DDB_G0268848, DDB_G0268850, DDB_G0268852, DDB_G0268892, DDB_G0268948, DDB_G0268988, DDB_G0269000, DDB_G0269006, DDB_G0269008, DDB_G0269040, DDB_G0269062, DDB_G0269070, DDB_G0269082, DDB_G0269086, DDB_G0269092, DDB_G0269256, DDB_G0269260,
DDB_G0269270, DDB_G0269300, DDB_G0269342, DDB_G0269354, DDB_G0269390, DDB_G0269392, DDB_G0269436, DDB_G0269466, DDB_G0269478, DDB_G0269482, DDB_G0269498, DDB_G0269500, DDB_G0269546, DDB_G0269564, DDB_G0269566, DDB_G0269572, DDB_G0269636, DDB_G0269672, DDB_G0269674, DDB_G0269684, DDB_G0269686, DDB_G0269702, DDB_G0269708, DDB_G0269740, DDB_G0269774,
DDB_G0269818, DDB_G0269820, DDB_G0269828, DDB_G0269850, DDB_G0269944, DDB_G0270022, DDB_G0270192, DDB_G0270194, DDB_G0270208, DDB_G0270288, DDB_G0270290, DDB_G0270292, DDB_G0270294, DDB_G0270322, DDB_G0270328, DDB_G0270330, DDB_G0270358, DDB_G0270364, DDB_G0270376, DDB_G0270388, DDB_G0270402, DDB_G0270410, DDB_G0270412, DDB_G0270438, DDB_G0270450,
DDB_G0270452, DDB_G0270472, DDB_G0270496, DDB_G0270518, DDB_G0270580, DDB_G0270588, DDB_G0270600, DDB_G0270604, DDB_G0270634, DDB_G0270636, DDB_G0270664, DDB_G0270718, DDB_G0270746, DDB_G0270750, DDB_G0270760, DDB_G0270776, DDB_G0270788, DDB_G0270798, DDB_G0270828, DDB_G0270864, DDB_G0270920, DDB_G0270972, DDB_G0270978, DDB_G0271032, DDB_G0271062,
DDB_G0271074, DDB_G0271110, DDB_G0271132, DDB_G0271220, DDB_G0271238, DDB_G0271254, DDB_G0271270, DDB_G0271288, DDB_G0271388, DDB_G0271516, DDB_G0271656, DDB_G0271664, DDB_G0271680, DDB_G0271712, DDB_G0271714, DDB_G0271716, DDB_G0271718, DDB_G0271722, DDB_G0271740, DDB_G0271742, DDB_G0271756, DDB_G0271770, DDB_G0271780, DDB_G0271818, DDB_G0271822,
DDB_G0271824, DDB_G0271840, DDB_G0271884, DDB_G0271896, DDB_G0271914, DDB_G0271920, DDB_G0271934, DDB_G0271988, DDB_G0271996, DDB_G0272006, DDB_G0272052, DDB_G0272058, DDB_G0272082, DDB_G0272094, DDB_G0272130, DDB_G0272140, DDB_G0272146, DDB_G0272152, DDB_G0272176, DDB_G0272178, DDB_G0272184, DDB_G0272186, DDB_G0272202, DDB_G0272228, DDB_G0272238,
DDB_G0272280, DDB_G0272316, DDB_G0272338, DDB_G0272386, DDB_G0272396, DDB_G0272416, DDB_G0272420, DDB_G0272456, DDB_G0272472, DDB_G0272484, DDB_G0272512, DDB_G0272530, DDB_G0272586, DDB_G0272592, DDB_G0272600, DDB_G0272610, DDB_G0272614, DDB_G0272628, DDB_G0272642, DDB_G0272654, DDB_G0272656, DDB_G0272658, DDB_G0272672, DDB_G0272674, DDB_G0272682,
DDB_G0272716, DDB_G0272718, DDB_G0272720, DDB_G0272724, DDB_G0272728, DDB_G0272740, DDB_G0272744, DDB_G0272752, DDB_G0272805, DDB_G0272839, DDB_G0272849, DDB_G0272881, DDB_G0272897, DDB_G0272901, DDB_G0272913, DDB_G0272919, DDB_G0272927, DDB_G0272939, DDB_G0272947, DDB_G0273021, DDB_G0273023, DDB_G0273025, DDB_G0273043, DDB_G0273053, DDB_G0273075,
DDB_G0273079, DDB_G0273083, DDB_G0273147, DDB_G0273153, DDB_G0273181, DDB_G0273189, DDB_G0273193, DDB_G0273205, DDB_G0273221, DDB_G0273253, DDB_G0273289, DDB_G0273293, DDB_G0273311, DDB_G0273361, DDB_G0273387, DDB_G0273393, DDB_G0273413, DDB_G0273453, DDB_G0273473, DDB_G0273551, DDB_G0273559, DDB_G0273565, DDB_G0273589, DDB_G0273591, DDB_G0273597,
DDB_G0273613, DDB_G0273637, DDB_G0273701, DDB_G0273707, DDB_G0273723, DDB_G0273739, DDB_G0273745, DDB_G0273765, DDB_G0273773, DDB_G0273779, DDB_G0273785, DDB_G0273789, DDB_G0273807, DDB_G0273923, DDB_G0273951, DDB_G0273955, DDB_G0273961, DDB_G0273965, DDB_G0273967, DDB_G0273975, DDB_G0273989, DDB_G0274025, DDB_G0274031, DDB_G0274039, DDB_G0274063,
DDB_G0274075, DDB_G0274085, DDB_G0274097, DDB_G0274163, DDB_G0274169, DDB_G0274171, DDB_G0274199, DDB_G0274263, DDB_G0274269, DDB_G0274283, DDB_G0274299, DDB_G0274305, DDB_G0274343, DDB_G0274349, DDB_G0274357, DDB_G0274367, DDB_G0274399, DDB_G0274439, DDB_G0274459, DDB_G0274481, DDB_G0274523, DDB_G0274527, DDB_G0274535, DDB_G0274539, DDB_G0274573,
DDB_G0274581, DDB_G0274609, DDB_G0274613, DDB_G0274617, DDB_G0274629, DDB_G0274657, DDB_G0274661, DDB_G0274691, DDB_G0274693, DDB_G0274699, DDB_G0274735, DDB_G0274739, DDB_G0274751, DDB_G0274785, DDB_G0274813, DDB_G0274821, DDB_G0274825, DDB_G0274891, DDB_G0274893, DDB_G0274915, DDB_G0274965, DDB_G0274997, DDB_G0275005, DDB_G0275033, DDB_G0275063,
DDB_G0275129, DDB_G0275159, DDB_G0275161, DDB_G0275215, DDB_G0275253, DDB_G0275255, DDB_G0275259, DDB_G0275271, DDB_G0275279, DDB_G0275305, DDB_G0275329, DDB_G0275377, DDB_G0275379, DDB_G0275409, DDB_G0275411, DDB_G0275413, DDB_G0275547, DDB_G0275579, DDB_G0275599, DDB_G0275633, DDB_G0275665, DDB_G0275671, DDB_G0275707, DDB_G0275713, DDB_G0275755,
DDB_G0275767, DDB_G0275797, DDB_G0275807, DDB_G0275825, DDB_G0275849, DDB_G0275853, DDB_G0275875, DDB_G0275929, DDB_G0275951, DDB_G0275975, DDB_G0275981, DDB_G0276013, DDB_G0276037, DDB_G0276049, DDB_G0276063, DDB_G0276095, DDB_G0276097, DDB_G0276099, DDB_G0276131, DDB_G0276149, DDB_G0276161, DDB_G0276165, DDB_G0276179, DDB_G0276193, DDB_G0276219,
DDB_G0276231, DDB_G0276247, DDB_G0276259, DDB_G0276293, DDB_G0276319, DDB_G0276347, DDB_G0276351, DDB_G0276413, DDB_G0276433, DDB_G0276467, DDB_G0276477, DDB_G0276509, DDB_G0276569, DDB_G0276613, DDB_G0276685, DDB_G0276687, DDB_G0276689, DDB_G0276707, DDB_G0276755, DDB_G0276779, DDB_G0276791, DDB_G0276811, DDB_G0276841, DDB_G0276861, DDB_G0276867,
DDB_G0276897, DDB_G0276921, DDB_G0276997, DDB_G0276999, DDB_G0277031, DDB_G0277051, DDB_G0277083, DDB_G0277097, DDB_G0277137, DDB_G0277179, DDB_G0277191, DDB_G0277209, DDB_G0277211, DDB_G0277227, DDB_G0277233, DDB_G0277235, DDB_G0277243, DDB_G0277249, DDB_G0277253, DDB_G0277291, DDB_G0277313, DDB_G0277323, DDB_G0277331, DDB_G0277335, DDB_G0277337,
DDB_G0277353, DDB_G0277357, DDB_G0277369, DDB_G0277375, DDB_G0277405, DDB_G0277415, DDB_G0277417, DDB_G0277421, DDB_G0277423, DDB_G0277425, DDB_G0277495, DDB_G0277499, DDB_G0277531, DDB_G0277533, DDB_G0277543, DDB_G0277575, DDB_G0277585, DDB_G0277595, DDB_G0277615, DDB_G0277619, DDB_G0277625, DDB_G0277639, DDB_G0277643, DDB_G0277645, DDB_G0277653,
DDB_G0277655, DDB_G0277657, DDB_G0277659, DDB_G0277661, DDB_G0277679, DDB_G0277697, DDB_G0277739, DDB_G0277741, DDB_G0277753, DDB_G0277789, DDB_G0277793, DDB_G0277813, DDB_G0277895, DDB_G0277899, DDB_G0277941, DDB_G0277951, DDB_G0277969, DDB_G0277993, DDB_G0278003, DDB_G0278007, DDB_G0278013, DDB_G0278045, DDB_G0278049, DDB_G0278065, DDB_G0278105,
DDB_G0278111, DDB_G0278115, DDB_G0278163, DDB_G0278167, DDB_G0278243, DDB_G0278313, DDB_G0278315, DDB_G0278337, DDB_G0278341, DDB_G0278373, DDB_G0278391, DDB_G0278393, DDB_G0278443, DDB_G0278469, DDB_G0278529, DDB_G0278553, DDB_G0278557, DDB_G0278561, DDB_G0278565, DDB_G0278569, DDB_G0278571, DDB_G0278573, DDB_G0278625, DDB_G0278699, DDB_G0278707,
DDB_G0278719, DDB_G0278767, DDB_G0278773, DDB_G0278807, DDB_G0278841, DDB_G0278881, DDB_G0278909, DDB_G0278951, DDB_G0278953, DDB_G0278975, DDB_G0279005, DDB_G0279011, DDB_G0279041, DDB_G0279043, DDB_G0279047, DDB_G0279059, DDB_G0279069, DDB_G0279111, DDB_G0279119, DDB_G0279145, DDB_G0279223, DDB_G0279251, DDB_G0279265, DDB_G0279293, DDB_G0279295,
DDB_G0279297, DDB_G0279317, DDB_G0279369, DDB_G0279375, DDB_G0279467, DDB_G0279497, DDB_G0279499, DDB_G0279527, DDB_G0279535, DDB_G0279571, DDB_G0279593, DDB_G0279639, DDB_G0279655, DDB_G0279663, DDB_G0279673, DDB_G0279681, DDB_G0279687, DDB_G0279695, DDB_G0279705, DDB_G0279713, DDB_G0279755, DDB_G0279761, DDB_G0279815, DDB_G0279851, DDB_G0279863,
DDB_G0279907, DDB_G0279939, DDB_G0279949, DDB_G0279951, DDB_G0279967, DDB_G0279973, DDB_G0279979, DDB_G0279985, DDB_G0280051, DDB_G0280067, DDB_G0280085, DDB_G0280097, DDB_G0280103, DDB_G0280121, DDB_G0280131, DDB_G0280159, DDB_G0280165, DDB_G0280181, DDB_G0280185, DDB_G0280201, DDB_G0280209, DDB_G0280215, DDB_G0280225, DDB_G0280233, DDB_G0280235,
DDB_G0280239, DDB_G0280279, DDB_G0280281, DDB_G0280285, DDB_G0280305, DDB_G0280323, DDB_G0280327, DDB_G0280329, DDB_G0280377, DDB_G0280393, DDB_G0280417, DDB_G0280423, DDB_G0280433, DDB_G0280451, DDB_G0280467, DDB_G0280477, DDB_G0280481, DDB_G0280559, DDB_G0280601, DDB_G0280691, DDB_G0280725, DDB_G0280765, DDB_G0280777, DDB_G0280785, DDB_G0280787,
DDB_G0280803, DDB_G0280809, DDB_G0280811, DDB_G0280855, DDB_G0280867, DDB_G0280871, DDB_G0280873, DDB_G0280885, DDB_G0280895, DDB_G0280919, DDB_G0280925, DDB_G0280927, DDB_G0280929, DDB_G0280931, DDB_G0280933, DDB_G0280947, DDB_G0280949, DDB_G0280951, DDB_G0280953, DDB_G0280993, DDB_G0280997, DDB_G0280999, DDB_G0281001, DDB_G0281003, DDB_G0281005,
DDB_G0281007, DDB_G0281011, DDB_G0281013, DDB_G0281015, DDB_G0281017, DDB_G0281019, DDB_G0281053, DDB_G0281055, DDB_G0281067, DDB_G0281095, DDB_G0281099, DDB_G0281113, DDB_G0281115, DDB_G0281183, DDB_G0281187, DDB_G0281189, DDB_G0281193, DDB_G0281195, DDB_G0281199, DDB_G0281201, DDB_G0281233, DDB_G0281237, DDB_G0281251, DDB_G0281259, DDB_G0281261,
DDB_G0281263, DDB_G0281273, DDB_G0281295, DDB_G0281301, DDB_G0281363, DDB_G0281377, DDB_G0281417, DDB_G0281419, DDB_G0281509, DDB_G0281583, DDB_G0281589, DDB_G0281597, DDB_G0281599, DDB_G0281611, DDB_G0281613, DDB_G0281617, DDB_G0281621, DDB_G0281625, DDB_G0281637, DDB_G0281679, DDB_G0281689, DDB_G0281691, DDB_G0281695, DDB_G0281707, DDB_G0281723,
DDB_G0281815, DDB_G0281819, DDB_G0281907, DDB_G0281909, DDB_G0281911, DDB_G0281913, DDB_G0281915, DDB_G0281931, DDB_G0281937, DDB_G0281961, DDB_G0281967, DDB_G0282005, DDB_G0282021, DDB_G0282107, DDB_G0282115, DDB_G0282121, DDB_G0282135, DDB_G0282137, DDB_G0282209, DDB_G0282215, DDB_G0282237, DDB_G0282239, DDB_G0282255, DDB_G0282263, DDB_G0282285,
DDB_G0282307, DDB_G0282315, DDB_G0282317, DDB_G0282319, DDB_G0282321, DDB_G0282323, DDB_G0282325, DDB_G0282387, DDB_G0282409, DDB_G0282517, DDB_G0282531, DDB_G0282573, DDB_G0282585, DDB_G0282593, DDB_G0282633, DDB_G0282641, DDB_G0282643, DDB_G0282655, DDB_G0282667, DDB_G0282683, DDB_G0282729, DDB_G0282761, DDB_G0282873, DDB_G0282903, DDB_G0282935,
DDB_G0282937, DDB_G0282951, DDB_G0282953, DDB_G0282957, DDB_G0282983, DDB_G0283007, DDB_G0283011, DDB_G0283019, DDB_G0283055, DDB_G0283063, DDB_G0283067, DDB_G0283091, DDB_G0283107, DDB_G0283125, DDB_G0283139, DDB_G0283195, DDB_G0283197, DDB_G0283245, DDB_G0283253, DDB_G0283295, DDB_G0283311, DDB_G0283313, DDB_G0283353, DDB_G0283357, DDB_G0283395,
DDB_G0283421, DDB_G0283429, DDB_G0283437, DDB_G0283443, DDB_G0283455, DDB_G0283465, DDB_G0283481, DDB_G0283493, DDB_G0283499, DDB_G0283501, DDB_G0283503, DDB_G0283505, DDB_G0283507, DDB_G0283511, DDB_G0283513, DDB_G0283515, DDB_G0283517, DDB_G0283519, DDB_G0283523, DDB_G0283555, DDB_G0283567, DDB_G0283575, DDB_G0283625, DDB_G0283639, DDB_G0283645,
DDB_G0283649, DDB_G0283667, DDB_G0283681, DDB_G0283683, DDB_G0283691, DDB_G0283697, DDB_G0283707, DDB_G0283711, DDB_G0283713, DDB_G0283731, DDB_G0283745, DDB_G0283759, DDB_G0283771, DDB_G0283785, DDB_G0283787, DDB_G0283797, DDB_G0283817, DDB_G0283837, DDB_G0283843, DDB_G0283869, DDB_G0283871, DDB_G0283885, DDB_G0283887, DDB_G0283889, DDB_G0283911,
DDB_G0283913, DDB_G0283943, DDB_G0283989, DDB_G0284059, DDB_G0284073, DDB_G0284077, DDB_G0284079, DDB_G0284091, DDB_G0284097, DDB_G0284105, DDB_G0284119, DDB_G0284127, DDB_G0284149, DDB_G0284161, DDB_G0284163, DDB_G0284169, DDB_G0284201, DDB_G0284223, DDB_G0284245, DDB_G0284263, DDB_G0284283, DDB_G0284303, DDB_G0284311, DDB_G0284315, DDB_G0284321,
DDB_G0284357, DDB_G0284367, DDB_G0284369, DDB_G0284391, DDB_G0284393, DDB_G0284395, DDB_G0284401, DDB_G0284441, DDB_G0284461, DDB_G0284515, DDB_G0284547, DDB_G0284615, DDB_G0284617, DDB_G0284625, DDB_G0284671, DDB_G0284675, DDB_G0284701, DDB_G0284705, DDB_G0284757, DDB_G0284767, DDB_G0284773, DDB_G0284777, DDB_G0284809, DDB_G0284823, DDB_G0284843,
DDB_G0284853, DDB_G0284895, DDB_G0284907, DDB_G0284925, DDB_G0284927, DDB_G0284931, DDB_G0284937, DDB_G0284941, DDB_G0284959, DDB_G0284971, DDB_G0284979, DDB_G0284999, DDB_G0285043, DDB_G0285045, DDB_G0285073, DDB_G0285081, DDB_G0285125, DDB_G0285143, DDB_G0285149, DDB_G0285189, DDB_G0285191, DDB_G0285215, DDB_G0285233, DDB_G0285243, DDB_G0285245,
DDB_G0285265, DDB_G0285273, DDB_G0285345, DDB_G0285361, DDB_G0285403, DDB_G0285411, DDB_G0285441, DDB_G0285443, DDB_G0285445, DDB_G0285447, DDB_G0285467, DDB_G0285469, DDB_G0285497, DDB_G0285517, DDB_G0285563, DDB_G0285567, DDB_G0285595, DDB_G0285603, DDB_G0285615, DDB_G0285617, DDB_G0285619, DDB_G0285621, DDB_G0285631, DDB_G0285663, DDB_G0285673,
DDB_G0285693, DDB_G0285705, DDB_G0285729, DDB_G0285737, DDB_G0285769, DDB_G0285773, DDB_G0285775, DDB_G0285781, DDB_G0285797, DDB_G0285801, DDB_G0285807, DDB_G0285837, DDB_G0285863, DDB_G0285867, DDB_G0285893, DDB_G0285901, DDB_G0285907, DDB_G0285911, DDB_G0285917, DDB_G0285943, DDB_G0285965, DDB_G0285981, DDB_G0285985, DDB_G0286003, DDB_G0286005,
DDB_G0286021, DDB_G0286053, DDB_G0286063, DDB_G0286103, DDB_G0286105, DDB_G0286135, DDB_G0286163, DDB_G0286193, DDB_G0286197, DDB_G0286225, DDB_G0286243, DDB_G0286261, DDB_G0286269, DDB_G0286287, DDB_G0286295, DDB_G0286297, DDB_G0286299, DDB_G0286307, DDB_G0286311, DDB_G0286315, DDB_G0286341, DDB_G0286387, DDB_G0286393, DDB_G0286463, DDB_G0286487,
DDB_G0286505, DDB_G0286507, DDB_G0286543, DDB_G0286581, DDB_G0286589, DDB_G0286593, DDB_G0286619, DDB_G0286625, DDB_G0286641, DDB_G0286657, DDB_G0286659, DDB_G0286661, DDB_G0286667, DDB_G0286675, DDB_G0286685, DDB_G0286687, DDB_G0286689, DDB_G0286703, DDB_G0286707, DDB_G0286779, DDB_G0286781, DDB_G0286793, DDB_G0286795, DDB_G0286807, DDB_G0286811,
DDB_G0286867, DDB_G0286897, DDB_G0286925, DDB_G0286943, DDB_G0287003, DDB_G0287005, DDB_G0287015, DDB_G0287063, DDB_G0287111, DDB_G0287129, DDB_G0287157, DDB_G0287171, DDB_G0287209, DDB_G0287219, DDB_G0287257, DDB_G0287325, DDB_G0287335, DDB_G0287341, DDB_G0287365, DDB_G0287367, DDB_G0287385, DDB_G0287397, DDB_G0287403, DDB_G0287405, DDB_G0287407,
DDB_G0287441, DDB_G0287445, DDB_G0287471, DDB_G0287477, DDB_G0287491, DDB_G0287509, DDB_G0287511, DDB_G0287603, DDB_G0287617, DDB_G0287633, DDB_G0287643, DDB_G0287645, DDB_G0287651, DDB_G0287701, DDB_G0287735, DDB_G0287737, DDB_G0287745, DDB_G0287751, DDB_G0287821, DDB_G0287837, DDB_G0287863, DDB_G0287897, DDB_G0287935, DDB_G0287949, DDB_G0287951,
DDB_G0287957, DDB_G0287967, DDB_G0288003, DDB_G0288009, DDB_G0288017, DDB_G0288089, DDB_G0288091, DDB_G0288095, DDB_G0288097, DDB_G0288109, DDB_G0288111, DDB_G0288129, DDB_G0288133, DDB_G0288135, DDB_G0288137, DDB_G0288141, DDB_G0288143, DDB_G0288149, DDB_G0288167, DDB_G0288185, DDB_G0288277, DDB_G0288281, DDB_G0288293, DDB_G0288315, DDB_G0288325,
DDB_G0288355, DDB_G0288371, DDB_G0288419, DDB_G0288475, DDB_G0288519, DDB_G0288549, DDB_G0288551, DDB_G0288577, DDB_G0288579, DDB_G0288585, DDB_G0288589, DDB_G0288635, DDB_G0288723, DDB_G0288745, DDB_G0288811, DDB_G0288813, DDB_G0288815, DDB_G0288821, DDB_G0288841, DDB_G0288861, DDB_G0288869, DDB_G0288873, DDB_G0288887, DDB_G0288911, DDB_G0288941,
DDB_G0288947, DDB_G0288989, DDB_G0288991, DDB_G0289027, DDB_G0289041, DDB_G0289053, DDB_G0289099, DDB_G0289111, DDB_G0289143, DDB_G0289171, DDB_G0289195, DDB_G0289309, DDB_G0289351, DDB_G0289381, DDB_G0289407, DDB_G0289421, DDB_G0289423, DDB_G0289439, DDB_G0289443, DDB_G0289495, DDB_G0289497, DDB_G0289517, DDB_G0289563, DDB_G0289577, DDB_G0289583,
DDB_G0289609, DDB_G0289693, DDB_G0289695, DDB_G0289701, DDB_G0289707, DDB_G0289713, DDB_G0289731, DDB_G0289831, DDB_G0289861, DDB_G0289887, DDB_G0289891, DDB_G0289893, DDB_G0289901, DDB_G0289907, DDB_G0289917, DDB_G0289939, DDB_G0289943, DDB_G0289947, DDB_G0289949, DDB_G0289961, DDB_G0289985, DDB_G0290027, DDB_G0290029, DDB_G0290037, DDB_G0290041,
DDB_G0290083, DDB_G0290105, DDB_G0290113, DDB_G0290127, DDB_G0290167, DDB_G0290177, DDB_G0290231, DDB_G0290235, DDB_G0290291, DDB_G0290307, DDB_G0290319, DDB_G0290403, DDB_G0290443, DDB_G0290449, DDB_G0290463, DDB_G0290465, DDB_G0290497, DDB_G0290543, DDB_G0290555, DDB_G0290573, DDB_G0290631, DDB_G0290637, DDB_G0290639, DDB_G0290647, DDB_G0290651,
DDB_G0290675, DDB_G0290721, DDB_G0290753, DDB_G0290755, DDB_G0290767, DDB_G0290799, DDB_G0290883, DDB_G0290885, DDB_G0290887, DDB_G0290903, DDB_G0290905, DDB_G0290945, DDB_G0290983, DDB_G0291059, DDB_G0291318, DDB_G0291374, DDB_G0291392, DDB_G0291396, DDB_G0291408, DDB_G0291428, DDB_G0291472, DDB_G0291486, DDB_G0291510, DDB_G0291518, DDB_G0291548,
DDB_G0291572, DDB_G0291576, DDB_G0291578, DDB_G0291580, DDB_G0291616, DDB_G0291618, DDB_G0291646, DDB_G0291658, DDB_G0291670, DDB_G0291754, DDB_G0291764, DDB_G0291852, DDB_G0291902, DDB_G0292006, DDB_G0292042, DDB_G0292140, DDB_G0292186, DDB_G0292190, DDB_G0292202, DDB_G0292228, DDB_G0292236, DDB_G0292248, DDB_G0292252, DDB_G0292256, DDB_G0292334,
DDB_G0292410, DDB_G0292416, DDB_G0292422, DDB_G0292444, DDB_G0292454, DDB_G0292464, DDB_G0292518, DDB_G0292524, DDB_G0292526, DDB_G0292528, DDB_G0292556, DDB_G0292598, DDB_G0292648, DDB_G0292818, DDB_G0292834, DDB_G0292852, DDB_G0292860, DDB_G0292972, DDB_G0292976, DDB_G0292978, DDB_G0293020, DDB_G0293026, DDB_G0293028, DDB_G0293048, DDB_G0293112,
DDB_G0293162, DDB_G0293202, DDB_G0293208, DDB_G0293278, DDB_G0293314, DDB_G0293316, DDB_G0293318, DDB_G0293320, DDB_G0293322, DDB_G0293336, DDB_G0293356, DDB_G0293380, DDB_G0293392, DDB_G0293404, DDB_G0293478, DDB_G0293498, DDB_G0293570, DDB_G0293610, DDB_G0293620, DDB_G0293626, DDB_G0293636, DDB_G0293638, DDB_G0293676, DDB_G0293680, DDB_G0293696,
DDB_G0293698, DDB_G0293704, DDB_G0293708, DDB_G0293746, DDB_G0293754, DDB_G0293788, DDB_G0293810, DDB_G0293826, DDB_G0293836, DDB_G0293838, DDB_G0293842, DDB_G0293846, DDB_G0293890, DDB_G0293934, DDB_G0293946, DDB_G0294382, DDB_G0294555, DDB_G0294559, DDB_G0294563, DDB_G0294567, DDB_G0294573, DDB_G0294575, DDB_G0294585, DDB_G0294587, DDB_G0294593,
DDB_G0294595, DDB_G0294603, DDB_G0294605, DDB_G0294617, DDB_G0294619, DDB_G0294631, DDB_G0294633, DDB_G0295473, DDB_G0295475, DDB_G0295479, DDB_G0295483, DDB_G0295485, DDB_G0295665, DDB_G0295675, DDB_G0295679, DDB_G0295683, DDB_G0295685, DDB_G0295689, DDB_G0295691, DDB_G0295693, DDB_G0295695, DDB_G0295701, DDB_G0295705, DDB_G0295719, DDB_G0295749,
DDB_G0295751, DDB_G0295759, DDB_G0295767, DDB_G0295769, DDB_G0295771, DDB_G0295779, DDB_G0295781, DDB_G0295783, DDB_G0295785, DDB_G0295789, DDB_G0295791, DDB_G0295793, DDB_G0295797, DDB_G0295799, DDB_G0295801, DDB_G0295809, DDB_G0295817, DDB_G0295819, DDB_G0295821, DDB_G0295823, DDB_G0295827, DDB_G0295839, DDB_G0295841, DDB_G0295843, DDB_G0295847,
DDB_G0302530, DDB_G0302676, DDB_G0304561, DDB_G0304886, ddx20, ddx24, ddx27, ddx31, ddx41, ddx42, ddx49, ddx5, ddx52, ddx55, DG1003, DG1007, DG1022, DG1039, DG1041, DG1054, DG1060, DG1074, DG1080, DG1110, DG1113,
DG1122, dhx57, dhx9, DidioMp30, DidioMp35, dlcA, dnajc19, dr1, drap1, drpp25, dus1l, dus3l, dus4l, dynE, dynF, ecd, ecmG, ecmH, ecmI, ecmJ, ecmK, ecmL, eIF2s2, eriA, exdl2A,
exdl2B, expl1, expl2, expl5, expl6, expl8, expl9, fah, fam32, fam40, fam63A, fam63B, fam96A, fam96B, fcf1, fia, fimD, fnkC, fnkD-1, fnkD-2, fpgt, frmC, frpA, fscB, fscC,
fscE, fscF, fscG, fscH, fscJ, fsjB, fslA, fslD, fslE, fslF, fslJ-1, fslJ-2, fslK, fslM-1, fslM-2, fslN, fslO, fslP, fslQ, gdap2, gdt5, gdt6, gdt7, gflC, gfm2,
gnb1l, gnl1, gnl3, gnt12, gnt13, gnt14, gnt4, gol, gpn2, gpn3, gpsn2, gpt10, gpt2, gpt5, gpt6, gpt8, gpt9, grn, gtpA, gtpbp1, gtpbp5, gtr1, gtr3, guaD, hatC,
hddc2, helB1, helB2, hemF, hgd, hspF-1, hspF-2, hspG1, hspG10, hspG11, hspG12, hspG2, hspG3, hspG4, hspG5, hspG6, hspG7, hspG8, hspG9, hspI, hspJ, hspL, hspM, ints6, jcdA,
jcdB, jcdC, jcdD, jcdE, jcdF, jcdG, jcdH, jcdI, lin9, ltv1, lvsG, lyrm1, lyrm5, lyrm7, maea, mccB, mdn1, med12, med24, med25, med8, mettl1, mfap1, mgluS, mipA,
mlcB, mobA, mobC, mon1, mon2, morg1, mrrA, msp, mtmr15, mybD, mybF, mybH, mybI, mybJ, mybK, mybL, mybM, mybO, mybP, mybQ, mybR, mybS, mybT, mybU, mybV,
mybW, mybX, mybY, mybZ, MYH, nat10, nat9, nedd8l1, nle1, nol1, nol9, nubp1, nubp2, nubpl, nudc, nup210, nup43, nup54, nup85, nxnB, omt1, omt10, omt11, omt2, omt4,
omt7, omt9, oplah, orcA, orcB, orcF, p17, pabpn1, pcf11, pfdn3, pfdn4, pfdn5, PFP1, pgtD, phbA, phlp3, pigA, pigH, pitA, pitB, ponB, ponC1, ponC2, ponC3, ponC4,
ponC5, ponD, ponE, ponF, ponH, ponJ, ponK, ponL, ponM, ppp2r4, ppr1, ppr2, prafA, prafB, prkag, prmt2, prosc, prpf38a, prpf38b, prpf4B, psiC, psiD, psiG-1, psiG-2, psiH,
psiI, psiJ, psiK, psiN, psiO, psiP, psiQ, psiR, psmD10, pyroxd1, rabif, rabT1, rabT2, ragC, rasU, rasV, rbbB, rbbE, rcdII, redB, rnf10, rnf113, rnpA, roco9, romo1,
rpiA, rps30-1, rps30-2, rsc11-1, rsc11-2, rsc5, samkD, selk, sep15, sf3a2, sf3b2, sf3b4, sf3b5, sgkC, sgkD, sglB, sgtA, sibB, sibD, sibE, sigD, sigE, sigG, sigH, sigI,
sigK, sigL-1, sigL-2, slmo, slrA, smu1, snf12-1, snf12-2, spf27, sptA, ssr2, st15, staA, staB, stip-1, stip-2, sugt1, syf2, sympk, TFIIIA, tgrA1, tgrA2, tgrA3, tgrA4, tgrA5,
tgrB2, tgrC2, tgrC3, tgrC4, tgrC5, tgrE1, tgrF1, tgrG1, tgrH1, tgrI1, tgrI2, tgrI3, tgrK1, tgrK2, tgrL1, tgrM1, tgrM2, tgrN1, tgrO1, tgrO2, tgrO3, tgrO4, tgrP1, tgrR1, tgrR2,
tgrS1, thoc1, thoc6, thoc7, tmem111, tmem115, tmem120, tmem128, tmem144A, tmem144B, tmem14B, tmem164, tmem167, tmem184A, tmem184B, tmem184C, tmem184D, tmem184E, tmem208, tmem33, tmem50, tmem56A, tmem56B, tmem56C, tmem93,
trappc10-1, trappc10-2, trmt6, trpS, tspA, tspB, tspD, tspE, ttc4, ubqI, ugt2, ugt3, utp18, utp23, vps37, vps52A, vps52B, vta1, wdr13, wdr18, wdr23, wdr24, wdr3, wdr4, wdr57,
wdr61, wdr68, wdr7, wdr75, wdr85, wdr89, wdr91, wdr92, wimA, xpo4, xpr1, xrn1, xrn2, ybl1, yipf1, yipf5, yipf6, ypel, zfaA, zipA

GO term: biological_process
A biological process is the execution of a genetically-encoded biological module or program. It consists of all the steps required to achieve the specific biological objective of the module. A biological process is accomplished by a particular set of molecular functions carried out by specific gene products (or macromolecular complexes), often in a highly regulated manner and in a particular temporal sequence.
Identifier: GO:0008150
Synonyms: biological process; physiological process
Child terms with annotated genes: immune system process (3); cellular process (5400); reproductive process (129); multicellular organismal process (12); developmental process (726); locomotion (207); homeostatic process (143); pigmentation (2); biological process involved in interspecies interaction between organisms (208); response to stimulus (1614); localization (1308); biological process involved in intraspecies interaction between organisms (626); biological regulation (1744); detoxification (49)
